# Ly6e

Organism: Mus musculus
Source: miEAA, miRTarBase mature

microRNAs (5):
- mmu-miR-3102-5p
- mmu-miR-541-5p
- mmu-miR-338-3p
- mmu-miR-532-5p
- mmu-miR-511-5p
